Compound: cimetidine
Species: Homo sapiens
Database: DSigDB
Evidence: PubChem bioassay activity

Targets (2):
- CYP2C19 (cytochrome P450 family 2 subfamily C member 19): Potency 31.6228 uM
- POLK (DNA polymerase kappa): Potency 28.1838 uM
